huh-7
Homo sapiens, Harmonizome dataset BioGPS Cell Line Gene Expression Profiles

HuH-7 is a well differentiated hepatocyte derived cellular carcinoma cell line that was originally taken from a liver tumor in a 57-year-old Japanese male in 1982. The line was established by Nakabayshi, H. and Sato, J. HuH-7 is an immortal cell line of epithelial-like tumorigenic cells. It usually grow in 2D monolayers. (Experimental Factor Ontology, EFO_0005384)

Set type: cell line
Association: gene-cell line associations by differential expression of gene across cell lines
Measurement: gene expression by microarray

High expression (883):
LGALS14, THBS4, RGSL1, CHIA, F13B, ZCCHC4, CTSE, CEBPA, AMBP, ARG1, NR1H4, VTN, KNG1, PFKFB1, SCGN, RBM4, TTR, AADAC, GC, PAH, SOAT2, MYCN, SLCO4C1, F2, RHD,
HPX, LGSN, HAL, SLC6A11, LIPC, FGB, FRK, MEP1A, SLC19A3, FGFR3, FGFR4, GATM, ATP2B2, MBNL3, HABP2, GPRC5D, CNGA1, ANGPTL3, ZNF124, CYP3A43, KCNA5, SLC2A8, RRH, CCL13, MLN,
FGL1, COL2A1, SLCO1C1, GAS2, C1orf115, MTTP, DNAJC22, NR6A1, TM4SF5, HGD, PLA2G7, TEX13B, HSD3B1, UGT2B4, AGFG2, PC, MGAT4A, H2AC4, NAT8, GLDC, SPINK1, FABP1, APOA2, GPATCH3, SLC43A1,
LPO, YIF1A, CD302, SCN11A, CLP1, BRF2, RPS6KB2, BRMS1, CHKA, SLC29A2, MVK, CCS, DPP3, HHEX, B3GNT1, FRAT2, DCUN1D4, GLUD2, CAPN7, ELP1, DYNC1LI1, CCDC86, ACSL4, SEC13, SLC35D2,
MRPL11, SCFD1, NUBPL, NID1, CEMIP2, ENPP2, GABRA4, DENND5B, FLRT3, PER2, EBP, ARHGAP5, SDHAF3, POLR3F, CCR6, USP46, CPSF7, MAN1A1, ZNF518A, PSPH, TMEM176A, C5, RHBDD3, CCNJ, ETFA,
AKR1D1, EIF4EBP2, MVD, VPS54, CMPK1, SERPINA1, CNOT2, KDM2A, DDI2, CYP51A1, CEP43, NME6, MMD, LRP3, TSEN2, OCLM, PRPF19, LACTB2, SKP2, RCE1, AHSG, TF, ALB, AGT, HNF4A,
ENTPD5, LYZ, ARID3A, SERPING1, ASGR2, TOP6BL, ZSCAN5A, F10, MBL2, NR5A2, MST1, SLC30A10, ASGR1, BMP2, HLF, SERPINC1, ADH6, GSTA1, ORM1, RGN, GPC3, SHANK2, PON1, GBA3, AFP,
C2orf72, ALDH1A1, NTS, SERPIND1, CCDC68, DUSP9, APOH, GPER1, CCL20, MATN3, TMEM176B, CRCT1, ITIH2, APOA1, APOB, APOM, RBP4, MAOB, C8A, APOC3, FGA, A1CF, SLC29A3, SULT2A1, CPB2,
SNCAIP, CLDN6, NR0B2, RELN, SERPINF2, BHMT2, SAA4, CYP3A7, AMT, SLC6A14, TTPA, APOC1, LEFTY2, UNKL, HIC2, PROC, SCNN1B, GLUD1, CORO1B, RAD9A, DBI, RPS6KA3, GGCX, PPP1CA, DDB1,
TMX2, TMEM97, CDK10, CAMK1, EHHADH, SLC39A14, RAF1, SLC35D1, TACC1, DHX15, VCP, TSPAN6, FADS2, UPF1, MPC2, ARHGEF10L, INPP5A, FURIN, SLC35A2, SBF1, UBP1, MPHOSPH10, SP3P, GAMT, CCNC,
RAB1B, PDX1, MTUS1, TIMM10, ACAT2, PPP6R2, BCL2L1, BBS1, MASP1, ASL, RNASE4, TOLLIP, MSMO1, TDRKH, ZNF281, NIPSNAP1, HNMT, KIAA1654, GON4L, SELENOP, MYL2, RNASE3, RNF39, MYL4, CALML4,
ZNF821, FGF6, ZNF552, MIR9-1HG, ACRV1, CYP2C9, TFF2, TRIM31, APOC2, ADAMTS9, LCT, FRAT1, HOXD1, MOB3B, ACSBG2, PLG, ABCC6, SERPINA6, SERPINA5, SH3TC1, AVPR1B, PPP1R1A, GZMK, CYP26B1, KRT23,
FGG, GZMM, GK2, DNTT, HNRNPA3P1, MYOT, F11, IL2RB, CD7, IQGAP2, SLC1A2, APOE, OMG, CCDC198, NSD3, GPX3, C11orf24, DBR1, CHN2, NR2F6, B4GALNT1, DRC8, PPID, DHCR7, CPVL,
LLGL1, ADGRA3, FAM13A, MYRF, STRN3, CYSLTR2, E2F8, ACAA1, TCAF1, RRP15, NCAPG, PSME4, CRYGD, IDH1, CHERP, PCYT2, H2BC6, CTBP1, RAB8B, SLC25A20, LRRC37BP1, CMC2, UBA5, TSHZ2, SLC15A2,
H2BC9, TRD, PQBP1, KRT31, DLEC1, ABHD3, LARP4, ZNF787, RAB5IF, CCT6B, DCPH1, PLCB1, MSI1, ACACB, RNF38, SEH1L, CYP39A1, MACO1, PLXNB1, FAT2, KCNJ6, SLC6A13, EIF1B, GSTP1, HSD17B11,
SLC7A9, HNF1A, USP12, NDUFV1, ADD1, ZNF444, SCUBE3, CFHR2, CAPN9, CYP4F2, GABRA2, PIP5K1B, POU2F1, NR1I2, SARDH, ART1, IL17RB, CORO2A, F5, PROX1, E2F2, CD1C, GATA4, MST1L, CDH17,
PTGIR, VSNL1, PRM1, PCSK6, PRDM10, AGTR1, AP1M2, CACNA1S, ABCA11P, TAF1, H2AC13, NDST4, GJA5, PCDH12, IREB2, RNF128, THOC5, LIN7C, LPIN2, CCR3, HHLA1, UTP20, PSMC4, C5AR2, DOLPP1,
TTC33, MED28, IQSEC1, NACA2, HACD2, POTEKP, SEC63, RRS1, LIN7A, KPNA6, MTMR14, TIMM17B, L1TD1, PSMD7, CDH16, HECW1, C1orf174, ENAH, COX5A, KRT8P12, PEBP1, PTGES3, NAA50, HMGCS1, PRAMEF12,
ID1, RPS12, GSR, OSBP, PLAGL2, NSFL1C, ZNF91, YME1L1, TRIM5, UNG, SLC20A2, CCR9, MMP27, RRBP1, PDYN, DNAJB9, PCBP2, LOC100130331, TSHB, ARHGEF28, RFX2, BCORL1, HSDL2, HBS1L, SLC17A9,
HLA-DOA, CPA2, VNN2, PDZK1, HSD11B2, SLC38A3, DNAI2, PROM1, TFF3, TM4SF4, FOXA2, ENO3, KDM8, PKD2L1, EPS8L3, SLCO2B1, VIL1, TFF1, H2AP, TPTE, C8B, CXCR3, H2BC11, COCH, HIGD1A,
LINC00312, DOK2, TRIM24, PCOLCE2, CTRB2, FKBP6, LALBA, PPP6R3, CBR4, H2BC12, MTHFR, TBCCD1, PLCXD1, DAB1, LRP5, GAK, SLBP, METTL1, TMEM35A, TMEM258, KRT33B, PLA2G10, CCDC33, NCOA2, ECE2,
TFB2M, WFS1, PLAAT2, TBR1, ADCY9, KCTD3, FGF22, KLC2, HSPA8, LRRC75B, AICDA, CPM, CCK, TMBIM4, RPL32, MGST2, TMED5, KMT5B, HAMP, CDH7, CHRNA6, SRP9, ISOC1, PZP, CX3CL1,
CCT6A, SHH, TNFRSF17, RPL15, PTPN2, PART1, LAP3, XBP1, AIRE, AHCTF1, TGIF2, DPP4, GH1, DENND4A, C3, GPA33, IGSF1, TMEM204, NPPB, FAM76A, SERPINF1, LPAR6, NPY6RP, SLC5A5, ABCB1,
SIX2, CXCL6, HSD17B2, ATP7B, SAMD4B, PNMT, CYP4F3, RIOX2, WWP1, SCGB2A2, GPKOW, TTI1, SHLD2, MNMIP1, ESF1, MAPKAPK5, LYL1, H3C11, TMEM38B, FOLH1, RAB4A, NPY4R, CPLX2, LGR4, CACFD1,
MT1M, ATF2, IL36G, ASF1A, ACYP2, MPC1, CNOT6, S1PR5, SNX5, BTD, FBXW2, QTRT2, SGCA, ABCD3, UBE2D1, PANK3, PDE6B, SEC23IP, EGFL6, MYO1F, GRK5, SMARCA1, KLRD1, CLDN1, BLTP3B,
OR7E24, CSTF3, TMEM109, MSRB1, THPO, HDAC2, ZNF253, HSD17B4, CHRNA2, NES, MT3, CA2, ATAD3A, GDF10, CRY1, SUGP1, RASSF8, COXFA4, CABP2, TRIL, NHERF1, INSL6, PCGF3, CXCL5, BANP,
KCNJ9, ITSN1, HNRNPA2B1, ZBTB5, OR2W1, CACNG1, PSMB6, CNNM3, GATAD2A, LPCAT3, SLC38A4, KIR2DL1, BPIFA1, FUT2, C8ORF60, ABCC2, A2M, PON3, GPX2, FZD4, INHBE, ALDH4A1, HSPB3, C6, HOXC5,
SOX17, ATP9B, LST1, KIR2DL2, MAOA, NTNG1, TBC1D29P, MPZL2, LTF, FBXO22, RFWD3, CYB5A, UGDH, UBB, AGPAT2, RPAP1, EPB41L4B, PECR, RFPL3, HTR1B, ARPC4, SLC17A7, CAMK2N1, LRIG2, IDH2,
ATP2B1, ZNF43, USH1C, HTN3, NDUFAF4, NUP43, ACADSB, NDUFS8, CXCR1, AP1B1, FEN1, RAB1A, GRK2, JAG1, CCL7, EWSR1, IKZF3, CENPN, MLH1, RAB33B, DGCR11, SMARCD1, PRKAA1, SCNN1G, ZNF236,
ADI1, APOF, TATDN2, ODAD2, BCO1, CHRNB2, AIP, MAP4K4, OR1G1, DAZAP1, PRR14L, RAD51AP1, ACVR2A, RAB28, TJP2, HTR4, CA5A, MAP4K3, DNAI1, DCAF10, FUT6, SMARCA5, PSMD13, BIN1, CHRM4,
IBTK, SPI1, HMGCR, NFE2L2, DEFA5, YTHDF2, TRAPPC14, FBLN1, CHUK, CCR5, MMADHC, CYP4F12, PPIL6, ALOX12, PRND, CIITA, PRAMEF10, CNNM1, ITK, CFH, LOC100286895, SLC24A3, WNT11, PI3, IL36RN,
NLRP1, ACSS3, TOX3, CDX2, ZDHHC14, PLEKHG6, MAGEB1, ANXA4, EDN3, DDX6, RNF208, AP4S1, LY6G6D, REN, CAPZA2, FFAR2, GNG3, ZP2, BRDT, FUT3, SFPQ, CLU, PRDX3, PSMD14, KRTAP5-8,
TCIM, SLC22A2, ISCA1, FZD5, CCR7, AFDN-DT, AKIRIN1, VPS37C, H2BC12L, STYK1, CEP85, SCN9A, MRTFA, HS2ST1, DECR2, SPIB, DHCR24, ZNF197, COPE, PSMB2, UBA2, HSPD1, RPL13P5, OBSCN, POR,
ARL5A, CYP1A1, INPP5J, CRYBA1, GJD2, ASCL1, GRWD1, PTP4A1, ZNF235, ITM2B, SLC12A2, TMBIM6, CDC25A, BRPF1, KIAA0232, IFNB1, ATP6V1B1, HIRA, LRP1, MYBPC2, ADTRP, ENPP1, ADSS2, VWA1, DOC2B,
CEACAM3, F9, PAIP1, PEG10, KIR2DL5A, NELFA, CISD1, CSF2RB, TOR4A, SCCPDH, IMPA2, PPIG, TMED9, SEMA4G, TNFSF4, NCALD, HRH2, DDC, TSPAN8, COL9A2, ACOX2, FAABTP, CYP11B1, HBZ, GJB1,
ILF2, MXD3, LYPLA2P1, PIK3C2G, LSM3, OR2F2, AKAP1, WASF1

Low expression (371):
PRPS2 ARL6IP5 PFKP SCMH1 AXIN1 SARS1 GABPB1-IT1 OGA DNASE1L1 KHNYN SNX11 ARL2BP DCTD FXYD5 SAV1 HMGXB4 CSGALNACT2 HLA-C PRNP ERCC5 GPN1 EMD PIAS3 LDHB CMC4
HLA-B HLA-G GMPS NSMAF HPRT1 LY6E GLT8D1 CAMLG PRKAG1 WDR7 SHQ1 SLC25A36 APOOL DYRK1A CHSY1 IFT52 CD47 RAB22A EIF2AK2 SH3BGRL FCHSD2 DDX51 PMS2P5 LCMT1 PIP5K1C
PGK1 LANCL1 ITGB1BP1 BRD2 PLP2 ZNF580 TAFAZZIN RRAGC RALGDS SLC35F2 NPEPPS HLA-A NCOR2 VPS8 PJA1 MTMR6 CSTB EOLA2 HK1 MPG NBR1 ABR TCEA1 STX6 OXLD1
RFX5 ABCB7 RIPK2 NFE2L1 CD81 HLA-F EOLA1 PPP2R5C NISCH MSN RNF8 RGS19 EXOC2 VPS37B KIFBP AMZ2 DCTN3 TRAPPC8 ANKS1A KAT7 CPNE3 CHMP2A MTHFD1 LGALS1 GPC1
ZBED5 MTMR2 RTRAF TRAPPC10 MAGED1 BAG5 DYNLT3 FHL2 MAX STK38 CLOCK TTI2 EIF3H ZNHIT3 SPCS1 FOXO3 UFSP2 TFDP2 FBXO21 ARHGEF7 IQGAP1 RASA1 PEX11B HLA-E RYBP
DDB2 WWC3 LIN7B ZFC3H1 PTPRO FRYL GDE1 PPT1 SUPT7L CCND3 UCN DNAJC10 NEK4 PSMD6 CGGBP1 TMEM243 ATP6V1H UQCRQ LGTN KDM5B CCDC6 WARS1 RNF34 PSEN2 RPS15A
LGALS3BP TSPO GTF3C3 COX7C ZNF263 POT1 MIF EIF5A PARL CARMIL1 PSMD9 MFSD1 PPME1 DHX40 N4BP1 ATXN7 GNAI2 MED21 BBX G6PC3 HMGN4 SMURF2 SRGAP2 KCTD2 MYO10
OSBPL8 GYS1 BTN2A1 TUBGCP5 AKIP1 MKRN1 RIC8A ASXL2 IGBP1 SLC25A6 PIGP DMAC2L PDCD10 TAP1 RAB9A TNKS2 NUMB SFXN1 ARPP19 CARS2 PKN1 HMG20B MARCHF6 IDS ELOA
NAXD LITAF HECA BBLN RPP40 CAPRIN2 GATAD1 DHX32 DUSP14 PIGF IK NCBP2 MAGT1 INPPL1 POGZ GSTZ1 AREL1 CDK7 TRMT61B PPP1R26 SLC9A6 NBAS COX6C EXOC1 RNF139
WASHC3 WDR41 RO60 CHD9 SLC38A12 CXCR5 USP25 MACROH2A1 RGL2 MPV17 EEIG1 ARHGEF15 GM2A SNAPC1 KLHL35 RPS6KB1 MREG NCDN BTF3 VPS13B TAF2 ATP5PD LSAMP ARHGAP32 CNIH4
MAD2L1BP COX7A2L METTL18 SMC6 TRPM4 LBH SLC5A3 ITSN2 THOC7 ZMIZ2 TIMP1 ACTG1 BLVRA SNX17 SLC39A6 KRT19P2 SAP30L TGFBRAP1 KBTBD2 CAPN2 ATP2B4 NUCB2 WIPF2 UBR7 SCML1
SEPTIN8 BACE2 ATP6V1D RPL30 SLC26A2 BET1 MLF1 TRIM44 SLC38A7 ERI3 ENO2 TRIM68 KIF3C CCDC85B FUT8 ZNF512B TMEM50B TOR3A MEAK7 NELFE AGBL5 GID4 SLC7A1 DEDD UGCG
CYLD HTRA2 CBY1 TAOK3 IFNGR2 CRYZL1 APPBP2 PTPN12 SHC3 COPB1 KIFAP3 VSIG4 ARHGEF10 CTDP1 KLHL22 DRAP1 CA11 SGCB ITFG1 CKAP5 RANBP9 XAB2 RABAC1 DEXI MRPS22
ZNF706 GCFC2 MXI1 NKX3-1 UBA1 CLTC CBR3 IFT57 WDFY3 MCUB CDC42EP3 TENT4A ADARB1 QSOX1 NT5M WAS MTCH1 POLR3C NTAN1 CUTA WASHC5 UBA3 TRIM16 SETD1A IER5
MRPL33 BAP1 ALDH9A1 DERL1 CTBP2 PASK EXOC7 MVP USP11 USP8 KAT5 XPO6 UBE2Z ITGA3 COMT EIF3F NDUFA10 PNOC AP2B1 MCM3AP PDHB
